# regulation of TORC1 signaling

Organism: Homo sapiens
Source: miEAA, miRPathDB GO Biological process mature

microRNAs (5):
- hsa-miR-34c-5p
- hsa-let-7a-5p
- hsa-miR-449a
- hsa-miR-223-3p
- hsa-miR-7114-5p
